Organism: Schizosaccharomyces pombe
Source: PomBase single-locus phenotype annotations

Genes whose perturbation gives this phenotype (2):
- gef1 (RhoGEF for Cdc42 (Gef1)): gef1delta (deletion, microscopy) PMID:30709916
- cdc12 (cytokinetic formin Cdc12): cdc12delta503 (partial_amino_acid_deletion, Not assayed or wild type, microscopy) PMID:30709916

Phenotype: increased duration of protein localization to actin cortical patch
A cell phenotype observed in the vegetative growth phase of the life cycle in which one or more proteins is localized to actin cortical patches for a longer time than normal.
Identifier: FYPO:0006941
Synonyms: increased duration of protein localisation to actin cortical patch; increased duration of protein localization to actin cortical patch during vegetative growth; increased duration of protein localization to actin cortical patch involved in mitotic cytokinesis; increased duration of protein localization to actin patch; increased duration of protein localization to F-actin patch
Parent terms: is a abnormal protein localization to actin cortical patch
